# CAF-1 complex

Organism: Dictyostelium discoideum
Source: Gene Ontology annotations
Aspect: cellular component
Evidence codes: IBA biological aspect of ancestor

A conserved heterotrimeric protein complex that promotes histone H3 and H4 deposition onto newly synthesized DNA during replication or DNA repair; specifically facilitates replication-dependent nucleosome assembly with the major histone H3 (H3.1). In many species the CAF-1 subunits are designated p150, p60, and p48.

Genes annotated directly: part of, IBA (5):
DDB_G0287815, DDB_G0283973, DDB_G0290301, DDB_G0268572, DDB_G0269800

Identifier: GO:0033186
Synonyms: chromatin assembly factor 1 complex
Parent terms: is a protein-containing complex
